positive regulation of monoatomic anion transport
Rattus norvegicus, Gene Ontology annotations

Any process that activates or increases the frequency, rate or extent of anion transport.

Identifier: GO:1903793
Synonyms: up regulation of anion transport; up-regulation of anion transport; upregulation of anion transport
Parent terms: is a positive regulation of monoatomic ion transport; is a regulation of monoatomic anion transport
Regulates: positively regulates monoatomic anion transport
Child terms with annotated genes: positive regulation of anion transmembrane transport (3)
Aspect: biological process
Evidence codes: IMP mutant phenotype

Genes annotated directly (1):
- Trpa1 (transient receptor potential cation channel, subfamily A, member 1): involved in, IMP PMID:22207576

Further genes annotated to more specific terms (3):
Slc26a6, Slc26a9, Slc26a4
